microRNA set: UUAUUGA
Species: Rattus norvegicus
Database: miEAA, miRBase Seed family mature

microRNAs (1):
rno-miR-325-3p
